Gene list: sup-t1 cell
Species: Homo sapiens
Database: Harmonizome dataset TISSUES Text-mining Tissue Protein Expression Evidence Scores
Description: Human T cell lymphoma cell line; established from the pleural effusion of an 8-year-old boy with T-lymphoblastic lymphoma in relapse. (BRENDA Tissue and Enzyme Source Ontology, BTO_0003582)
Set type: tissue
Association: protein-tissue associations from automated text-mining of biomedical literature
Measurement: association by text-mining

Genes (90):
CD4, ERVW-1, CCR5, TMEM11, MCM5, TAT, EHD4, DCAF1, CXCR4, SH3KBP1, TNPO3, FREM1, CD209, KNTC1, BCL2L10, ICAM3, SOCS6, IFITM1, CXCL12, PIGN, CR2, EIF2AK2, MMP17, TRIM5, MAML1,
TNFSF10, CUL4A, TRAF4, RANBP2, TNFRSF8, IFITM3, HRK, RBPJ, TOP2B, PSIP1, CD81, HBZ, TNFRSF21, SAMHD1, ADAM9, TNFRSF25, PGK1, MAGEA4, CCNT1, NOTCH1, DDB1, CDKN1A, MAPK11, BST2, ACOT1,
CD46, TNFSF8, IL16, CYP4V2, DNM1L, TCF12, PPEF1, IFITM2, CHPF, CDK9, SPN, MARK3, KLK15, SP3, HLA-DMA, DHX9, ASNS, IFNA1, PHGDH, CD38, CDR1, AK6, ANOS1, TLR7, CA12,
CD59, CCR4, MFN2, PFKFB3, IGHV5-51, TNFRSF10B, SRPX2, APOBEC3G, HSPA9, VCP, CR1, TAL1, KAT2B, HLA-A, ASS1
